Organism: Homo sapiens
Source: Rat Genome Database disease ontology annotations
Evidence codes: IEP expression pattern; ISO sequence orthology

Genes annotated directly (4):
- FAS (Fas cell surface death receptor): IEP PMID:18427836
- FASLG (Fas ligand): IEP PMID:18427836
- IL33 (interleukin 33): IEP PMID:26944417; ISO PMID:26944417
- TLR2 (toll like receptor 2): ISO PMID:28784165

Disease: clonorchiasis
A parasitic helminthiasis infectious disease that involves parasitic infection of the bile ducts of the liver by Clonorchis sinensis. The symptoms include abdominal pain, nausea, diarrhea, and eosinophilia. In long-standing infections, cholangitis, cholelithiasis, pancreatitis, and cholangiocarcinoma can develop.
Identifier: DOID:13767
Synonyms: oriental liver fluke disease
Parent terms: is a liver disease; is a parasitic helminthiasis infectious disease
